Organism: Rattus norvegicus
Source: Rat Genome Database Pathway Ontology annotations
Evidence codes: ISO sequence orthology

Genes annotated directly: ISO from SMPDB (21):
Aco2 Cs Dlat Dld Dlst Fh Idh3a Idh3b Idh3g Mdh2 Mpc1 Ogdh Pc Pdha1 Pdhb Sdha Sdhb Sdhc Sdhd Suclg1 Suclg2

Pathway: pyruvate dehydrogenase E3 deficiency pathway
Identifier: PW:0001755
Parent terms: is a pyruvate decarboxylase deficiency pathway
